Regulator: mmu-miR-687 (microRNA 687)
Species: Mus musculus
Database: RegNetwork

Targets (147):
Pgk1 Slc16a11 Clcn3 Ptges3 Eppin Tbrg1 Khdrbs1 Sox11 Sfxn2 Tnp2 Ubl3 Slc43a1 Nup54 Naa15 Zmat2 Wbp11 Jakmip1 Blmh Cdca5 Washc5 Prkcb Smyd5 Rasgef1a Alg8 Satb2
Snx6 Zfp985 Ldha Iqcm Kif9 Zcchc3 Dld Nkrf Mybl1 Deup1 Slc25a48 Eif3a Rnf215 E2f6 Itgb1bp2 Large1 Coq10b Cdc5l Rtn1 1700102P08Rik Plekho2 Gm5627 Rtkn2 Reps2 Dennd2b
Mars2 Synj2 Mex3c Ropn1 Spink10 Nol4 Mtf2 Pfkm Tes Tram1l1 Ddah2 Cdh10 Akirin2 Sfrp4 St6galnac3 Ppp2r1b AI316807 Atf2 Rab38 Stk3 Gcg Klc4 Abcd3 Cyb5r1 Anxa3
Sox30 Mia2 Ubxn10 Vav1 Rfxank Slc10a4 AW554918 Kcns1 Kap Fgf6 Nufip2 Ffar2 Rex2 Pcmt1 Tada2a Rasgef1c Mob1b Srgn Nckap1l Chl1 Kif2a Hormad2 Maml2 Mak16 Stk35
Atrnl1 Rassf1 Ltbp3 Crmp1 Rnf20 Hgf Lyrm7 Gpr137 Lin7a Klf4 Fgfbp1 Bcar3 Treml2 Klc2 Rabl2 Nap1l4 Eepd1 Map3k10 Ddx42 Bcl2l11 Crls1 Adamts13 Laptm5 Dbndd2 Ppp1r12c
Met Lcorl Atg9a Hivep2 Ptprn2 Zmym2 Eya1 Exosc5 Mybphl Gtf2h4 Dvl1 Rhebl1 Cnn3 Crisp2 Tnfsf4 Ptpn12 Magea13 Spcs2 Cacna2d1 Sp5 Mitf Tmem141
